Organism: Xenopus tropicalis
Source: Gene Ontology annotations
Aspect: biological process
Evidence codes: IEA electronic annotation; ISS sequence or structural similarity

Genes annotated directly (3):
- psmd11 (proteasome 26S subunit, non-ATPase 11): acts upstream of or within, ISS
- notch3 (notch 3): acts upstream of or within, IEA
- dll3 (delta like canonical Notch ligand 3): acts upstream of or within, IEA

Further genes annotated to more specific terms (45):
batf, coro1c, elp3, foxd1, foxd3, hmgn1, irx1, kbtbd8, limd1, nrp1, osr1, pax3, pax7, pbx1, phactr4, pwwp2a, pwwp2b, rac1, sema3a, sema3b, sema3c, sema3d, sema3e, sema3f, sema3fl,
sema4a, sema4b, sema4c, sema4d, sema5b, sema6a, sema6b, sema6c, sema6d, sema7a, snai1, snai2, sox10, sox8, srf, tes, thy1, wnt11, wtip, zic3

GO term: stem cell differentiation
The process in which a relatively unspecialized cell acquires specialized features of a stem cell. A stem cell is a cell that retains the ability to divide and proliferate throughout life to provide progenitor cells that can differentiate into specialized cells.
Identifier: GO:0048863
Parent terms: is a cell differentiation
Child terms with annotated genes: cardioblast differentiation (1); neural crest cell differentiation (41); angioblast cell differentiation (1); stem cell development (35); stem cell fate commitment (8); hematopoietic stem cell differentiation (1); mesenchymal stem cell differentiation (1)
